SF3B4
Homo sapiens, Harmonizome dataset NURSA Protein-Protein Interactions

splicing factor 3b, subunit 4, 49kDa. This gene encodes one of four subunits of the splicing factor 3B. The protein encoded by this gene cross-links to a region in the pre-mRNA immediately upstream of the branchpoint sequence in pre-mRNA in the prespliceosomal complex A. It also may be involved in the assembly of the B, C and E spliceosomal complexes. In addition to RNA-binding activity, this protein interacts directly and highly specifically with subunit 2 of the splicing factor 3B. This protein contains two N-terminal RNA-recognition motifs (RRMs), consistent with the observation that it binds directly to pre-mRNA. [provided by RefSeq, Jul 2008] (NCBI Entrez Gene Database, 10262)

Link: http://www.ncbi.nlm.nih.gov/gene/10262
Set type: interacting protein
Association: protein-protein associations by co-occurrence of proteins in complexes recovered using IP-MS
Measurement: protein complex by immuno-precipitation followed by mass spectrometry

Genes (1):
- SF3A3 (splicing factor 3a subunit 3)
